microRNA set: BLOC1S3
Species: Homo sapiens
Database: miEAA, NPInter mature

microRNAs (6):
hsa-miR-363-5p, hsa-miR-92b-3p, hsa-miR-378a-5p, hsa-miR-92a-1-5p, hsa-miR-25-3p, hsa-miR-367-3p
